GO term: GDP-fucose transmembrane transporter activity
Species: Bos taurus
Database: Gene Ontology annotations
Description: Enables the transfer of a GDP-fucose from one side of a membrane to the other. GDP-fucose is a substance composed of fucose in glycosidic linkage with guanosine diphosphate.
Identifier: GO:0005457
Parent terms: is a purine nucleotide-sugar transmembrane transporter activity
Aspect: molecular function
Evidence codes: IBA biological aspect of ancestor; ISS sequence or structural similarity

Genes annotated directly (1):
- SLC35C1 (solute carrier family 35 member C1): enables, ISS; IBA
